choline transport
Xenopus tropicalis, Gene Ontology annotations

The directed movement of choline into, out of or within a cell, or between cells, by means of some agent such as a transporter or pore. Choline (2-hydroxyethyltrimethylammonium) is an amino alcohol that occurs widely in living organisms as a constituent of certain types of phospholipids and in the neurotransmitter acetylcholine.

Identifier: GO:0015871
Parent terms: is a nitrogen compound transport
Aspect: biological process
Evidence codes: IBA biological aspect of ancestor; ISS sequence or structural similarity

Genes annotated directly (4):
- slc5a7-like.2 (high affinity choline transporter 1): involved in, IBA
- slc44a5 (solute carrier family 44 member 5): acts upstream of or within, ISS
- slc5a7 (solute carrier family 5 (sodium/choline cotransporter), member 7): involved in, IBA
- slc44a4 (solute carrier family 44 member 4): involved in, IBA
